microRNA set: plasma membrane lactate transport
Species: Homo sapiens
Database: miEAA, miRPathDB GO Biological process mature

microRNAs (1):
- hsa-miR-7160-3p
